Organism: Homo sapiens
Source: Human Phenotype Ontology gene annotations

Genes with this phenotype in their diseases (1):
- CFAP418 (cilia and flagella associated protein 418): bardet-biedl syndrome 21 (OMIM:617406)

Phenotype: Reduced amplitude of dark-adapted bright flash electroretinogram a-wave
An abnormal reduction in the amplitude of the a-wave.
Identifier: HP:0030483
Parent terms: is a Abnormal amplitude of dark-adapted bright flash electroretinogram
